Pathway: BIOCARTA_RHO_PATHWAY
Species: Rattus norvegicus
Database: MSigDB C2, Enrichment Map gene sets
Note: members projected from human orthologs

Genes (18):
Ophn1, Ppp1r12b, Vcl, Rhoa, Gsn, Tln1, Arhgef5, Pip5k1b, Limk1, Arhgap5, Arhgap1, Arhgef11, Diaph1, Pfn1, Arhgef1, Myl2, Arhgap4, Baiap2
